Organism: Homo sapiens
Source: Enrichr library HuBMAP ASCTplusB augmented 2022
Set type: marker genes of a cell type
Resource: https://hubmapconsortium.github.io/ccf-asct-reporter/

Genes (103):
BBS7, USP14, PPP2R2D, ZCCHC17, MAP2K4, AKTIP, SSX2IP, MORN4, DDHD2, DYNC1LI2, NDFIP2, ATP2A2, CERT1, MICU1, PTPN11, SERPINE2, PARVA, ARHGEF26, PTPRK, RFTN2, SPRYD7, NPAS3, GLS, NCKAP1, RNF11,
USP31, ALS2, C3orf70, ARL1, ATP6V1D, BNIP3, CRB1, BDNF, RAB6A, PIK3CB, NGRN, CDC42BPA, DNM1L, PPP3CB, NKIRAS1, SLC25A12, BTRC, ITFG1, MSRB3, DTNA, LIX1, PPME1, KIFAP3, BMPR1B, CAP2,
CACNB3, PHLPP2, MKKS, PAQR8, MAPK1, SOCS5, VAPB, ATP6V1C1, RTN4, TPRG1L, NDUFS1, EEF1AKMT2, SUCLA2, DIPK1A, ARL8B, RNF14, RLIG1, BTBD10, RFK, DCAF6, ANKRD28, ALDH6A1, CMTM4, DUSP3, GOT1,
KLC1, LOC105379003, LARP6, KCTD1, PAFAH1B1, PPM1K, EFR3B, PFN2, MTA3, OPTN, DSTN, BRMS1L, KIFBP, C2orf69, TRIM37, EHBP1, IFT80, GNB5, DNAJC5, FAM171B, NDEL1, USP12, NPEPPS, MOSMO, DCTN5,
PALS1, CRIM1, SKP1

Set: Exc L2-3 LINC00507 DSG3 - Brain
